Organism: Homo sapiens
Source: Enrichr library Rare Diseases GeneRIF ARCHS4 Predictions
Set type: genes associated with a disease
Resource: https://www.ncbi.nlm.nih.gov/gene/about-generif

Genes (200):
ABAT ADAMTS2 ADAMTS7 ANKRD1 ARHGEF26 ASAP3 AUTS2 B4GALNT4 BMERB1 BMP10 BMPR1B BOC BTBD7P1 C14orf132 CADM1 CDH11 CDH2 CDON CHD7 CLCN6 CNTFR CNTNAP2 COL4A6 COL5A2 COL8A1
COLEC12 CRB2 CTD-2218G20.1 CYP26A1 DBN1 DCHS1 DENND2B DIO3 DIP2C DMWD DNAAF9 DNASE1 DPYSL4 DPYSL5 DTX4 EFEMP2 EFR3B EFS ELFN1 ELN EML1 EMX2 ENAH EPHA4 FAM186A
FBN3 FBXL7 FERMT2 FGF17 FGFBP3 FGFR1 FGFR2 FKBP10 FLRT2 FMN2 FOXG1 FZD2 FZD3 GALNT16 GAREM2 GAS1 GDPGP1 GLI2 GLI3 GMFB GPM6A GPR161 GTF2IP13 HCN4 HNRNPA1P54
IFT81 IGDCC3 IGF2BP2 JAM3 KAZN KCNK10 KIF1B KLLN LEFTY2 LMOD3 LSAMP MACROH2A2 MAGED1 MAGED4 MAGED4B MAP1B MAP2 MASP1 MEIOC MEIS3 MEX3A MID1 MN1 MPDZ MXRA7
MYH7B MYLK3 MYO10 NCAM1 NDUFV3 NEDD4L NEGR1 NEO1 NEUROD2 NFATC4 NFIA NINL NKAIN1 NKAIN4 NLGN2 NOVA2 NPAS3 NR2F1 NREP NTN1 NTRK3 NUAK1 NXN OBSL1 PCBP4
PCDH10 PCGF2 PDZD7 PGM5P2 PLEKHA3 POU3F3 PPARA PTK7 PTPN21 PTPRM RBFOX2 RGMA RGS12 RILPL1 RND2 RNF150 RNFT2 RP11-216N14.5 RP11-38O23.4 RP4-569D19.5 RPSAP48 SALL1 SCRG1 SCUBE1 SDC3
SDK2 SEMA5B SEPTIN11 SETBP1 SHC2 SINHCAFP3 SIX3 SKIDA1 SLC16A2 SLIT3 SLITRK5 SMO SOX1 SOX2 SOX21 SOX9 SP8 SPATA17 SRGAP3 ST8SIA1 ST8SIA2 STOX2 TAFA5 TAGLN TCAF1
TENM4 TLCD3B TMEM47 TMEM98 TSPAN11 TSPAN18 TTC28 TTYH1 VANGL2 WASF3 WNT3 WSCD1 ZBTB20 ZBTB47 ZFTA ZNF221 ZNF26 ZNF397 ZNF414 ZNF423 ZNF462 ZNF532 ZNF605 ZNF618 ZSCAN18

Set: Leri Weill dyschondrosteosis
